Defective HLCS causes multiple carboxylase deficiency
Homo sapiens, Harmonizome dataset Reactome Pathways 2014

Link: http://www.reactome.org/PathwayBrowser/#/R-HSA-3371599
Set type: pathway

Genes (87):
- PTGIS (prostaglandin I2 synthase)
- NADSYN1 (NAD synthetase 1)
- PRSS1 (serine protease 1)
- SLC19A3 (solute carrier family 19 member 3)
- SLC2A1 (solute carrier family 2 member 1)
- PANK1 (pantothenate kinase 1)
- PCCB (propionyl-CoA carboxylase subunit beta)
- DHFR2 (dihydrofolate reductase 2)
- CYP8B1 (cytochrome P450 family 8 subfamily B member 1)
- CD320 (CD320 molecule)
- SLC23A1 (solute carrier family 23 member 1)
- QPRT (quinolinate phosphoribosyltransferase)
- MCCC2 (methylcrotonyl-CoA carboxylase subunit 2)
- HLCS (holocarboxylase synthetase)
- AOX1 (aldehyde oxidase 1)
- GSTO2 (glutathione S-transferase omega 2)
- PDXK (pyridoxal kinase)
- ABCD4 (ATP binding cassette subfamily D member 4)
- MTRR (5-methyltetrahydrofolate-homocysteine methyltransferase reductase)
- ACACA (acetyl-CoA carboxylase alpha)
- PANK2 (pantothenate kinase 2)
- SLC25A16 (solute carrier family 25 member 16)
- MMACHC (metabolism of cobalamin associated C)
- CTRB1 (chymotrypsinogen B1)
- SHMT1 (serine hydroxymethyltransferase 1)
- SLC5A6 (solute carrier family 5 member 6)
- MTR (5-methyltetrahydrofolate-homocysteine methyltransferase)
- MTHFD1 (methylenetetrahydrofolate dehydrogenase, cyclohydrolase and formyltetrahydrofolate synthetase 1)
- RFK (riboflavin kinase)
- CYB5R3 (cytochrome b5 reductase 3)
- MOCS2 (molybdenum cofactor synthesis 2)
- MMAA (metabolism of cobalamin associated A)
- PPCDC (phosphopantothenoylcysteine decarboxylase)
- THTPA (thiamine triphosphatase)
- SLC25A32 (solute carrier family 25 member 32)
- TCN1 (transcobalamin 1)
- CTRB2 (chymotrypsinogen B2)
- NMNAT3 (nicotinamide nucleotide adenylyltransferase 3)
- CUBN (cubilin)
- SLC46A1 (solute carrier family 46 member 1)
- TPK1 (thiamin pyrophosphokinase 1)
- MOCS3 (molybdenum cofactor synthesis 3)
- ACACB (acetyl-CoA carboxylase beta)
- CYB5A (cytochrome b5 type A)
- TCN2 (transcobalamin 2)
- MMAB (metabolism of cobalamin associated B)
- MOCS1 (molybdenum cofactor synthesis 1)
- ABCC1 (ATP binding cassette subfamily C member 1 (ABCC1 blood group))
- MMADHC (metabolism of cobalamin associated D)
- PPCS (phosphopantothenoylcysteine synthetase)
- PC (pyruvate carboxylase)
- NADK (NAD kinase)
- FASN (fatty acid synthase)
- GSTO1 (glutathione S-transferase omega 1)
- MCCC1 (methylcrotonyl-CoA carboxylase subunit 1)
- PDZD11 (PDZ domain containing 11)
- PANK4 (pantothenate kinase 4 (inactive))
- SLC52A3 (solute carrier family 52 member 3)
- SLC19A2 (solute carrier family 19 member 2)
- MTHFR (methylenetetrahydrofolate reductase)
- BTD (biotinidase)
- ACP5 (acid phosphatase 5, tartrate resistant)
- PTGS2 (prostaglandin-endoperoxide synthase 2)
- PRSS3 (serine protease 3)
- SLC19A1 (solute carrier family 19 member 1)
- DHFR (dihydrofolate reductase)
- ENPP1 (ectonucleotide pyrophosphatase/phosphodiesterase 1)
- MMUT (methylmalonyl-CoA mutase)
- PCCA (propionyl-CoA carboxylase subunit alpha)
- NAPRT (nicotinate phosphoribosyltransferase)
- SLC23A2 (solute carrier family 23 member 2)
- AASDHPPT (aminoadipate-semialdehyde dehydrogenase-phosphopantetheinyl transferase)
- AMN (amnion associated transmembrane protein)
- COASY (Coenzyme A synthase)
- LMBRD1 (LMBR1 domain containing 1)
- FPGS (folylpolyglutamate synthase)
- MOCOS (molybdenum cofactor sulfurase)
- FLAD1 (flavin adenine dinucleotide synthetase 1)
- NFS1 (NFS1 cysteine desulfurase)
- PNPO (pyridoxamine 5'-phosphate oxidase)
- PANK3 (pantothenate kinase 3)
- SLC2A3 (solute carrier family 2 member 3)
- NAMPT (nicotinamide phosphoribosyltransferase)
- GPHN (gephyrin)
- NMNAT1 (nicotinamide nucleotide adenylyltransferase 1)
- NMNAT2 (nicotinamide nucleotide adenylyltransferase 2)
- CBLIF (cobalamin binding intrinsic factor)
